# Lysosome

Organism: Homo sapiens
Source: Enrichr library Jensen COMPARTMENTS
Set type: proteins located in a subcellular compartment
Resource: http://compartments.jensenlab.org/

Genes (523):
ABCA2, ABCA5, ABCB9, ABCC10, ABCD4, ACAN, ACE, ACP2, ACP3, ACP5, ADA, ADAM8, ADRB2, AGA, AGRN, AHNAK, AKR1B1, AKR1B10, ANK3, ANKFY1, ANKRD27, ANPEP, ANXA1, ANXA11, ANXA2,
ANXA6, AP1B1, AP1G1, AP1M1, AP1M2, AP1S1, AP1S2, AP1S3, AP2A1, AP2A2, AP2B1, AP2M1, AP2S1, AP3B1, AP3D1, AP3M1, AP5B1, AP5M1, AP5S1, ARL8A, ARL8B, ARRB1, ARRDC3, ARSA, ARSB,
ARSD, ARSG, ASAH1, ASS1, ATP11A, ATP11C, ATP13A2, ATP6V0A2, ATP6V0A4, ATP6V0C, ATP6V0D1, ATP6V0D2, ATP6V1A, ATP6V1B2, ATP6V1C1, ATP6V1C2, ATP6V1D, ATP6V1E1, ATP6V1G1, ATP6V1H, ATRAID, AZU1, BCAN, BCL10, BGN,
BLOC1S1, BLOC1S2, BORCS5, BORCS6, BORCS7, BORCS8, BORCS8-MEF2B, BTK, C3W5P5, C9orf72, CALCRL, CAPN1, CAPN2, CAT, CBLIF, CCZ1, CCZ1B, CD164, CD1B, CD1C, CD1D, CD1E, CD34, CD63, CD68,
CD74, CFTR, CHGA, CHID1, CHIT1, CLCN5, CLCN6, CLCN7, CLEC16A, CLN3, CLN5, CLTA, CLTC, COL6A1, CP, CPLX2, CPQ, CRHBP, CSPG4, CSPG5, CST3, CTBS, CTNS, CTSA, CTSB,
CTSC, CTSD, CTSF, CTSH, CTSK, CTSL, CTSO, CTSS, CTSV, CTSW, CTSZ, CUBN, CXCR2, CXCR4, CYB561A3, DAB2, DAGLB, DCN, DEFA1, DEFA1B, DEFA3, DEFA4, DEPDC5, DNAJC13, DNAJC5,
DNASE2, DNASE2B, DOC2A, DPP4, DPP7, DRAM1, DRAM2, E9PJC4, ECE1, EEF1A1, EEF1A2, EGF, ELAPOR1, ENGASE, ENPEP, ENPP1, EPDR1, EVA1A, FASLG, FLCN, FLOT1, FMOD, FNBP1, FTH1, FTL,
FUCA1, FYCO1, GAA, GABARAP, GALC, GALNS, GBA1, GC, GDAP2, GFAP, GGH, GIMAP5, GJA1, GLA, GLB1, GLMP, GM2A, GNA11, GNAI1, GNAI3, GNAQ, GNB1, GNB2, GNB4, GNS,
GOPC, GOT1, GPC1, GPC2, GPC3, GPC4, GPC5, GPC6, GPLD1, GPR137B, GPR143, GUSB, GYG1, GYG2, HAP1, HCK, HEXA, HEXB, HGSNAT, HLA-DMA, HLA-DMB, HLA-DOA, HLA-DOB, HLA-DPA1, HLA-DPB1,
HLA-DQA2, HLA-DRA, HLA-DRB1, HLA-DRB5, HM13, HPS1, HPS4, HPS6, HPSE, HRG, HSP90AA1, HSP90AB1, HSPA8, HSPG2, HYAL1, HYAL2, HYAL3, IDS, IDUA, IFI30, IFITM3, IFNAR1, IGF2R, IL1B, IL4I1,
ITM2C, KCNE1, KCNE2, KCNQ1, KERA, KIT, KXD1, LAMP1, LAMP2, LAMP3, LAMTOR1, LAMTOR2, LAMTOR3, LAMTOR4, LAMTOR5, LAPTM5, LAT, LAT2, LDLR, LGMN, LIPA, LITAF, LMBRD1, LNPEP, LRBA,
LRP1, LRP2, LRRK2, LUM, LYN, M6PR, MAN2B1, MAN2B2, MANBA, MAP1LC3A, MARCHF1, MARCHF2, MARCHF3, MARCHF8, MARCHF9, MCOLN1, MEAK7, MFSD12, MFSD8, MIOS, MLC1, MMD, MPO, MPZ, MRGPRX2,
MTOR, MYL11, MYO6, MYO7A, NAAA, NAGA, NAGLU, NAPG, NAPSA, NBR1, NCAN, NCF1, NCF2, NCF4, NCOA4, NCSTN, NEU1, NEU4, NPC1, NPC2, NPPA, NR4A3, NSF, OCA2, OGN,
OMD, OSBPL1A, OSTM1, P2RX4, PAX2, PCSK9, PCYOX1, PDGFRB, PEBP4, PGAP6, PI4K2A, PIK3C3, PIK3CD, PIK3CG, PIP4P1, PIP4P2, PLA2G15, PLA2G3, PLA2G4E, PLA2G4F, PLBD1, PLBD2, PLD1, PLEKHF1, PLEKHM1,
PNPLA7, PON2, PPT1, PPT2, PRCP, PRDX6, PRELP, PRF1, PRSS16, PRSS57, PSAP, PSAPL1, PSEN1, RAB12, RAB14, RAB27A, RAB2A, RAB38, RAB39A, RAB5C, RAB7A, RAB9A, RAMP2, RAMP3, RASGRP1,
RDH14, REN, RHEB, RILP, RMC1, RNASE2, RNASET2, RNF13, RNF152, RNF19B, RPTOR, RRAGA, RRAGB, RRAGC, RRAGD, RUBCN, S100A13, SCARB1, SCARB2, SDC1, SDC2, SDC3, SDC4, SFTPB, SFTPD,
SGSH, SIAE, SIDT2, SLC11A1, SLC11A2, SLC12A4, SLC15A3, SLC15A4, SLC17A5, SLC26A11, SLC29A3, SLC2A8, SLC30A2, SLC30A3, SLC30A4, SLC35F6, SLC36A1, SLC38A9, SLC44A2, SLC48A1, SLC49A4, SLC66A1, SLC66A1LP, SLC7A14, SMPD1,
SNAP23, SNAPIN, SNCA, SNX14, SNX16, SOD1, SORT1, SPACA3, SPACA7, SPG11, SPHK2, SPNS1, SPNS2, SPNS3, SPPL2A, SPPL2C, SPPL3, SQSTM1, SRC, SRGN, STARD3, STARD3NL, STK11IP, STS, STX3,
STX7, STX8, STXBP2, SYT11, SYT7, TCIRG1, TCN2, TECPR1, TIAL1, TLR3, TLR7, TLR8, TLR9, TM6SF1, TM9SF1, TMBIM1, TMEM106B, TMEM150A, TMEM150B, TMEM150C, TMEM165, TMEM175, TMEM192, TMEM59, TMEM63A,
TMEM74, TMEM79, TMEM9, TMEM97, TMEM9B, TNFAIP3, TOM1L1, TPCN1, TPCN2, TPP1, TRIM23, TRIP10, TRPM2, TSC2, TSPAN1, TXNDC5, TYR, UBA52, UNC13D, UNC93B1, USP4, USP5, USP6, UVRAG, VAMP4,
VAMP7, VAMP8, VASN, VCAN, VMA21, VMA22, VPS16, VPS18, VPS33A, VPS33B, VPS35, VPS36, VPS39, VPS41, VPS4A, VTI1B, WDR11, WDR41, WDR48, ZC3HAV1, ZFYVE26, ZNRF1, ZNRF2
